# AAAGUUU

Organism: Homo sapiens
Source: miEAA, miRBase Seed family mature

microRNAs (1):
- hsa-miR-561-3p
